Organism: Drosophila melanogaster
Source: Alliance of Genome Resources disease annotations
Evidence codes: IEA electronic annotation

Associated genes (19):
- Dad (Daughters against dpp): implicated via orthology, IEA based on SMAD7 (Hsa)
- Rala (Ras-like protein A): implicated via orthology, IEA based on RALB (Hsa)
- Raf (Raf oncogene): implicated via orthology, IEA based on RAF1 (Hsa)
- Rac2 (Rac2): implicated via orthology, IEA based on RAC1 (Hsa)
- GstT3 (Glutathione S transferase T3): implicated via orthology, IEA based on GSTT1 (Hsa)
- Dsor1 (Downstream of raf1): marker via orthology, IEA based on MAP2K1 (Hsa) | implicated via orthology, IEA based on MAP2K1 (Hsa)
- Rlip (Ral interacting protein): implicated via orthology, IEA based on RALBP1 (Hsa)
- Rac1 (Rac1): implicated via orthology, IEA based on RAC1 (Hsa)
- E2f1 (E2F transcription factor 1): implicated via orthology, IEA based on E2F1 (Hsa)
- CycD (Cyclin D): marker via orthology, IEA based on CCND1 (Hsa)
- GstT2 (Glutathione S transferase T2): implicated via orthology, IEA based on GSTT1 (Hsa)
- Cdk4 (Cyclin-dependent kinase 4): implicated via orthology, IEA based on CDK4 (Hsa), CDK6 (Hsa)
- Rel (Relish): marker via orthology, IEA based on NFKB1 (Hsa)
- bsk (basket): implicated via orthology, IEA based on MAPK10 (Hsa); IEA based on MAPK9 (Hsa) | marker via orthology, IEA based on MAPK8 (Hsa)
- rl (rolled): marker via orthology, IEA based on MAPK1 (Hsa)
- GstT4 (Glutathione S transferase T4): implicated via orthology, IEA based on GSTT1 (Hsa)
- Akt (Akt kinase): marker via orthology, IEA based on AKT3 (Hsa)
- hop (hopscotch): implicated via orthology, IEA based on JAK1 (Hsa)
- GstT1 (Glutathione S transferase T1): implicated via orthology, IEA based on GSTT1 (Hsa)

Further genes annotated to more specific terms (22):
- Got1 (Glutamate oxaloacetate transaminase 1)
- CG32750 (uncharacterized protein)
- Ptp10D (Protein tyrosine phosphatase 10D)
- Btnd (Biotinidase)
- eEF5 (eukaryotic translation elongation factor 5)
- Psi (P-element somatic inhibitor)
- CycE (Cyclin E)
- babo (baboon)
- Hsc70-4 (Heat shock protein 70 cognate 4)
- Pld (Phospholipase D)
- Ras85D (Ras oncogene at 85D)
- Src42A (Src oncogene at 42A)
- Pi3K21B (Pi3K21B)
- Med (Medea)
- vanin-like (vanin-like)
- Smox (Smad on X)
- Hsc70-1 (Heat shock protein 70 cognate 1)
- Ptp4E (Protein tyrosine phosphatase 4E)
- CG31482 (uncharacterized protein)
- Calr (Calreticulin)
- p53 (p53)
- CG32751 (uncharacterized protein)

Disease: pancreatic adenocarcinoma
A pancreatic carcinoma that derives from epithelial cells of glandular origin.
Identifier: DOID:4074
Synonyms: adenocarcinoma of the pancreas; pancreas adenocarcinoma
Parent terms: is a adenocarcinoma; is a pancreatic carcinoma
Child terms with annotated genes: pancreatic ductal adenocarcinoma (27); pancreatic acinar cell adenocarcinoma (2)
